Gene list: PMC4811486-oncotarget-07-1633-s005.xlsx-Foglio1-PDK1 PDK1
Species: Homo sapiens
Database: Enrichr library Rummagene kinases
Study: PMC4811486
Set type: gene sets mined from supplementary tables of open-access papers
Resource: https://rummagene.com/

Genes (28):
- ACLY (ATP citrate lyase)
- ADI1 (acireductone dioxygenase 1)
- ALDOA (aldolase, fructose-bisphosphate A)
- AMD1 (adenosylmethionine decarboxylase 1)
- ATP5F1B (ATP synthase F1 subunit beta)
- ATP5ME (ATP synthase membrane subunit e)
- ATP5MG (ATP synthase membrane subunit g)
- ATP5MGL (ATP synthase membrane subunit g like)
- ATP6AP1 (ATPase H+ transporting accessory protein 1)
- CYC1 (cytochrome c1)
- DLD (dihydrolipoamide dehydrogenase)
- GAPDH (glyceraldehyde-3-phosphate dehydrogenase)
- GOT1 (glutamic-oxaloacetic transaminase 1)
- HK1 (hexokinase 1)
- HK2 (hexokinase 2)
- IDH2 (isocitrate dehydrogenase (NADP(+)) 2)
- LDHA (lactate dehydrogenase A)
- NDUFA11 (NADH:ubiquinone oxidoreductase subunit A11)
- NDUFA3 (NADH:ubiquinone oxidoreductase subunit A3)
- OGDH (oxoglutarate dehydrogenase)
- PDHB (pyruvate dehydrogenase E1 subunit beta)
- PFKM (phosphofructokinase, muscle)
- PHGDH (phosphoglycerate dehydrogenase)
- PSAT1 (phosphoserine aminotransferase 1)
- PSPH (phosphoserine phosphatase)
- RPS20 (ribosomal protein S20)
- SHMT1 (serine hydroxymethyltransferase 1)
- SRM (spermidine synthase)
